# protein C inhibitor-coagulation factor Xa complex

Organism: Bos taurus
Source: Gene Ontology annotations
Aspect: cellular component
Evidence codes: ISS sequence or structural similarity

A heterodimeric protein complex that contains protein C inhibitor (SERPINA5) and coagulation factor Xa (F10); formation of the complex inhibits the serine protease activity of coagulation factor Xa.

Genes annotated directly (1):
- SERPINA5 (serpin family A member 5): part of, ISS

Identifier: GO:0097182
Synonyms: PCI-coagulation factor Xa complex; plasma serine protease inhibitor-coagulation factor Xa complex; serpin A5-coagulation factor Xa complex; SERPINA5-coagulation factor Xa complex
Parent terms: is a serine protease inhibitor complex
